Organism: Xenopus tropicalis
Source: Alliance of Genome Resources disease annotations
Evidence codes: IEA electronic annotation

Associated genes (1):
- pkd1l1 (polycystin 1 like 1, transient receptor potential channel interacting): implicated via orthology, IEA based on PKD1L1 (Hsa)

Disease: visceral heterotaxy 8
A visceral heterotaxy that is characterized by visceral situs inversus associated with complex congenital heart malformations caused by defects in the normal left-right asymmetric positioning of internal organs and that has material basis in homozygous or compound heterozygous mutation in the PKD1L1 gene on chromosome 7p12.
Identifier: DOID:0051022
Synonyms: HTX8; Visceral Heterotaxy 8, Autosomal
Parent terms: is a autosomal recessive disease; is a Visceroatrial Heterotaxy, Autosomal Recessive
